# COL4A3BP

Organism: Homo sapiens
Source: miEAA, NPInter mature

microRNAs (29):
- hsa-miR-377-3p
- hsa-miR-519e-3p
- hsa-miR-4307
- hsa-miR-448
- hsa-miR-505-3p
- hsa-miR-593-3p
- hsa-miR-15a-3p
- hsa-miR-337-3p
- hsa-miR-590-3p
- hsa-miR-613
- hsa-miR-383-5p
- hsa-miR-138-2-3p
- hsa-miR-367-3p
- hsa-miR-206
- hsa-miR-92b-3p
- hsa-miR-384
- hsa-miR-363-5p
- hsa-miR-1208
- hsa-miR-1226-3p
- hsa-miR-195-3p
- hsa-miR-1179
- hsa-miR-380-3p
- hsa-miR-34c-3p
- hsa-miR-15b-3p
- hsa-miR-25-3p
- hsa-miR-548c-3p
- hsa-miR-92a-1-5p
- hsa-miR-1-3p
- hsa-miR-515-3p
